Disease: autosomal dominant intellectual developmental disorder 55
Species: Mus musculus
Database: Alliance of Genome Resources disease annotations
Description: An autosomal dominant intellectual developmental disorder that is characterized by onset of myoclonic seizures in the first years of life, global developmental delay, intellectual disability, speech delay and ataxic gait that has material basis in heterozygous mutation in the NUS1 gene on chromosome 6q22.
Identifier: DOID:0080227
Synonyms: autosomal dominant intellectual developmental disorder 55 with seizures; autosomal dominant mental retardation 55; autosomal dominant mental retardation 55 with seizures; INTELLECTUAL DISABILITY, AUTOSOMAL DOMINANT 55, WITH SEIZURES; MRD55
Parent terms: is a autosomal dominant intellectual developmental disorder
Evidence codes: IEA electronic annotation

Associated genes (1):
- Nus1 (NUS1 dehydrodolichyl diphosphate synthase subunit): implicated via orthology, IEA based on NUS1 (Hsa), Tango14 (Dme)
